PD083734
Homo sapiens, Probes & Drugs

Targets (4):
- AURKB (aurora kinase B): biochemical pActivity 5.85
- CYP3A4 (cytochrome P450 family 3 subfamily A member 4): biochemical pActivity 6.03
- INCENP (inner centromere protein): biochemical pActivity 5.85
- TTK (TTK protein kinase): biochemical pActivity 8.92
